Organism: Mus musculus
Source: Gene Ontology annotations
Aspect: biological process
Evidence codes: IBA biological aspect of ancestor; IC inferred by curator; IDA direct assay; IEA electronic annotation; IGI genetic interaction; ISO sequence orthology; ISS sequence or structural similarity; NAS non-traceable author statement

Genes annotated directly (15):
- Bad (BCL2-associated agonist of cell death): involved in, ISO; IEA
- Bak1 (BCL2-antagonist/killer 1): involved in, NAS PMID:27488021; ISO; IEA
- Bax (BCL2-associated X protein): involved in, ISS; IEA; ISO
- Bbc3 (BCL2 binding component 3): involved in, IEA; IBA; ISO
- Bid (BH3 interacting domain death agonist): involved in, IGI with Bak1 PMID:10950869; IGI with Bid PMID:21041309; ISS; IBA; 2 more
- Bmf (BCL2 modifying factor): involved in, IGI with Bid PMID:21041309
- Casp6 (caspase 6): acts upstream of or within, ISO
- Fam162a (family with sequence similarity 162, member A): involved in, IDA PMID:15082785; ISS; IBA; IEA; 1 more
- Fas (Fas cell surface death receptor): involved in, IC PMID:10950869
- Gper1 (G protein-coupled estrogen receptor 1): involved in, ISS; ISO
- Gzmk (granzyme K): involved in, ISS; IEA; ISO
- Hrk (harakiri, BCL2 interacting protein (contains only BH3 domain)): involved in, IBA; IEA; ISO
- Mllt11 (myeloid/lymphoid or mixed-lineage leukemia; translocated to, 11): involved in, ISS; IBA; IEA; ISO
- Prkaa1 (protein kinase, AMP-activated, alpha 1 catalytic subunit): acts upstream of or within, ISO
- Prkaa2 (protein kinase, AMP-activated, alpha 2 catalytic subunit): acts upstream of or within, ISO

Genes annotated directly: involved in, IEA; ISO (9):
Bcl2l11, Bnip3, Mmp9, Moap1, Pink1, Plaur, Pycard, Tnfsf10, Trp53

Genes annotated directly: involved in, ISO (4):
Pmaip1, Pla2g6, Bik, Wdr35

Complexes and other annotated entities (2):
- Caspase-1 complex: involved in, IDA PMID:14663141
- BAK1 oligomer: involved in, NAS PMID:27488021

GO term: positive regulation of release of cytochrome c from mitochondria
Any process that increases the rate, frequency or extent of release of cytochrome c from mitochondria, the process in which cytochrome c is enabled to move from the mitochondrial intermembrane space into the cytosol, which is an early step in apoptosis and leads to caspase activation.
Identifier: GO:0090200
Parent terms: is a positive regulation of organelle organization; is a regulation of release of cytochrome c from mitochondria
Regulates: positively regulates release of cytochrome c from mitochondria
